# resistance to chemicals: increased (tert-butyl hydroperoxide)

Organism: Candida albicans SC5314
Source: Candida Genome Database phenotype annotations

Genes whose perturbation gives this phenotype (2):
- ATG13: null, homozygous diploid, classical genetics PMID:39709149
- YPD1 (Ypd1p): null, homozygous diploid, classical genetics PMID:28135328

Parent terms: is a resistance to chemicals: increased
